# MTFP1

Organism: Homo sapiens
Source: miEAA, NPInter mature

microRNAs (2):
hsa-miR-328-3p hsa-miR-504-5p
